# M2 Macrophage Kidney Human

Organism: Homo sapiens
Source: Enrichr library CellMarker 2024
Set type: marker genes of a cell type
Resource: http://bio-bigdata.hrbmu.edu.cn/CellMarker/

Genes (16):
- CSF1R (colony stimulating factor 1 receptor)
- CD163 (CD163 molecule)
- C1QC (complement C1q C chain)
- TREM2 (triggering receptor expressed on myeloid cells 2)
- MERTK (MER proto-oncogene, tyrosine kinase)
- FGL2 (fibrinogen like 2)
- CD209 (CD209 molecule)
- CCL2 (C-C motif chemokine ligand 2)
- C1QA (complement C1q A chain)
- VSIR (V-set immunoregulatory receptor)
- FOLR2 (folate receptor beta)
- IL10 (interleukin 10)
- MSR1 (macrophage scavenger receptor 1)
- SIGLEC1 (sialic acid binding Ig like lectin 1)
- C1QB (complement C1q B chain)
- S100A9 (S100 calcium binding protein A9)
